Organism: Xenopus tropicalis
Source: Alliance of Genome Resources disease annotations
Evidence codes: IEA electronic annotation

Associated genes (3):
- uvssa (UV stimulated scaffold protein A): implicated via orthology, IEA based on UVSSA (Hsa)
- ercc8 (excision repair cross-complementation group 8): implicated via orthology, IEA based on ERCC8 (Hsa)
- ercc6 (excision repair cross-complementation group 6): implicated via orthology, IEA based on ERCC6 (Hsa)

Disease: UV-sensitive syndrome
A skin disease characterized by photosensitivity and liver spots (solar lentigines).
Identifier: DOID:0060240
Parent terms: is a autosomal recessive disease; is a syndrome; is a photosensitivity disease
